Spemann organizer formation at the embryonic shield
Danio rerio, ZFIN single-gene phenotypes, by affected structure or process

Formation of the specialized region of the embryonic shield of the embryo that acts as the main signaling center establishing the teleost body plan.

Identifier: GO:0060063
Synonyms: Spemann's organizer formation at the embryonic shield; Spemann-Mangold organizer formation at the embryonic shield
Parent terms: is a Spemann organizer formation
Aspect: biological process

Genes whose perturbation gives this phenotype (2):
- dchs1b (dachsous cadherin-related 1b): (process quality) dchs1b<fh275> ZDB-PUB-150711-1; (process quality) dchs1b<fh275/fh275> ZDB-PUB-150711-1
- znf281b (zinc finger protein 281b): (delayed) AB/TU + CRISPR2-znf281b ZDB-PUB-240921-5; (delayed) AB/TU + CRISPR1-znf281b ZDB-PUB-240921-5
